Organism: Xenopus tropicalis
Source: Gene Ontology annotations
Aspect: biological process
Evidence codes: IEA electronic annotation

Genes annotated directly (1):
- srp9 (signal recognition particle 9kDa): acts upstream of or within, IEA

Further genes annotated to more specific terms (3):
cpeb3 rack1 shfl

GO term: negative regulation of translational elongation
Any process that stops, prevents, or reduces the frequency, rate or extent of translational elongation.
Identifier: GO:0045900
Synonyms: down regulation of translational elongation; down-regulation of translational elongation; downregulation of translational elongation
Parent terms: is a regulation of translational elongation; is a negative regulation of translation
Regulates: negatively regulates translational elongation
Child terms with annotated genes: negative regulation of cytoplasmic translational elongation (1); negative regulation of translational frameshifting (2)
